CTPS2
Homo sapiens, miEAA, miRTarBase mature

microRNAs (10):
hsa-miR-510-5p, hsa-miR-192-5p, hsa-miR-4742-3p, hsa-miR-499b-5p, hsa-miR-137-3p, hsa-miR-4475, hsa-miR-512-5p, hsa-miR-6892-5p, hsa-miR-4494, hsa-miR-628-5p
